Neu-Laxova syndrome due to 3-phosphoserine phosphatase deficiency
Homo sapiens, Orphanet rare diseases and associated genes

Identifier: ORPHA:583612
Parent terms: is a Neu-Laxova syndrome

Associated genes (1):
- PSPH (phosphoserine phosphatase): disease-causing germline mutation(s), PMID:25152457
